Clostridium botulinum E3 str. Alaska E43: curated Gene Ontology annotations
Source: UniProt-GOA
Evidence codes: ISS sequence or structural similarity

glycerol metabolic process (biological process, GO:0006071)
- glpK (Glycerol kinase): involved in, ISS

glycerol kinase activity (molecular function, GO:0004370)
- glpK: enables, ISS
